# KLF11 (KLF transcription factor 11)

Organism: Homo sapiens
Source: ChEA3 tissue library, hematopoietic
Content: genes co-expressed with the factor in samples of this tissue

Co-expressed genes (300):
ARL8A, SPI1, GAA, MIDN, FMNL1, JUNB, STAC3, STX11, CTSZ, ELF4, CHMP4B, GRN, PSAP, FBRS, NPEPL1, IMPDH1, EFHD2, MAN2B1, TLR2, MCL1, HLA-B, ZFP36, LYZ, VSIR, ZYX,
ITGB2, EHBP1L1, APLP2, PNPLA2, CLASRP, PLEKHM2, FRAT1, RARA, GMIP, HLA-C, MS4A14, MYO1F, FOSL2, TCIRG1, ARHGEF1, PLXNB2, SLC75A1, PPP1R15A, ARRB2, FGR, ARHGEF10L, PER1, MEF2D, RP11-159H10.4, GRK2,
KIFC2, FLNA, FUT4, CARD9, TGOLN2, COL9A2, HK3, SUN2, RELT, AIFM3, CSRNP1, OS9, ATXN7L3, INPPL1, WAS, RNF166, PTGER4, LTB4R2, TPP1, BCL6, ZBTB7B, RAB5C, KCNQ1, KLF2, CLCN7,
THEMIS2, PLD3, UNC93B1, IL10RA, MYO1G, CYBA, AHNAK, IRS2, ARAP1, CD68, LRCH4, HTR7, CFP, PIM3, HDAC10, UBC, ACADVL, SH3BP1, KLF6, COTL1, ZC3H12A, AHR, FES, MBD6, TMEM170B,
GAS7, AC055876.1, PBX2, MAFB, RP5-966M1.6, PPP1R12C, MPEG1, RIN3, PITPNM1, IER2, PPP1R9B, PPTC7, OSBPL5, PNPLA6, DGKZ, GNAI2, S100A4, MYADM, TXNIP, FCGR1BP, ARHGAP4, TLR4, NBEAL2, APOBR, ANAPC2,
AC093162.5, CACNA2D4, KLF13, CCL23, TRIB1, OTUD1, TP53INP2, LILRA1, ABCD1, POM121, RNPEPL1, ADAM8, FURIN, CSTA, LMNA, MSLN, TEPSIN, KLF4, RP3-431A14.4, RAB35, MAPKAPK2, CIC, PLEKHO2, PIWIL4, GRINA,
FCGR1CP, SRRM2, SRGN, MS4A6A, DUSP1, LENG8, SIRPA, ARHGDIA, ATXN1L, DCAF15, ADGRE5, ARHGAP45, TCF3P1, EMP3, RNASET2, TKTL2, PREX1, ZMIZ2, AP5B1, MARK2, OGFR, ATG16L2, MYO15B, VIM, CTSS,
ABHD17A, PRKACA, UBALD1, APH1A, KCNC3, EMILIN2, SERPINA1, STIMATE-MUSTN1, REXO1, MAPK8IP3, TBC1D9B, RPS6KA4, RP11-1212A22.1, MAPK7, TSKS, SLC36A1, HLA-A, UNC119, CCDC88B, AKT1, FCGR2C, S100A10, ADGRA2, SLC15A3, RP11-958N24.1,
GABARAPL1, PLCB2, PLPPR2, GNB2, ZNF598, TYK2, CD300E, TMEM259, ACAP3, MID1IP1, PHF1, DDX39B, VCAN, ITGA7, RHOB, SGK1, SF1, KLF16, NFAM1, SNX18, TRAF7, LIMD2, NDOR1, CRIP1, CTSA,
PKD1P1, KDM2A, AC005943.2, ZNF385A, RP11-578F21.10, TREM1, FLII, TRAPPC14, TPPP3, TNFAIP3, VASP, MICAL1, BTG1, ATXN2L, CST3, SCPEP1, LMF2, MYO9B, PKN1, ARTN, ANXA1, NFKBIZ, SLC6A6, BRD2, CD4,
MS4A6E, RGS14, JUN, NCF2, STAT6, GOLGA8M, CHPF2, H1-10, TMPPE, RNF130, SSH3, RNH1, RXRA, AC000078.5, NCOR2, TRPC5OS, RASGRP2, RP11-848G14.5, CICP14, GRK6, RELA, FCGR1A, UBALD2, EIF4H, CFD,
CTD-3214H19.16, FOSB, TICAM1, ARHGAP30, ITGAM, PFKFB3, DLG4, THRA, CAMTA2, ZNF185, TNFAIP2, SMPDL3A, SH3BP2, HEXB, RP11-488L18.4, ZNF316, TSC22D4, SBNO2, RAB44, CCDC88C, CORO1A, LAMP1, NAPRT, ZFAND5, SH2B2
